Set: MHHES1
Species: Homo sapiens
Database: Harmonizome dataset CCLE Cell Line Gene CNV Profiles
Set type: cell line
Association: gene-cell line associations by copy number variation of gene across cell lines
Measurement: copy number variation by microarray

High copy number (244):
LZTFL1 ECT2L COL22A1 TEAD4 DCLK2 LY6D LYNX1 DLG1 UGT2B17 LOC100128554 LRRCC1 PABPC1P2 ZEB2-AS1 ARHGAP15 ACVR2A ORC4 KYNU ZNF285 TEX41 SLC15A5 ZEB2 COX18 LYPD6 YY1P2 LYPD1
MIR5702 ARL5A ZRANB3 ANKRD17 MMADHC NXPH2 SPOPL SLC16A14 SP140 QTMAN LOC100507600 MCM6 LCT CXCR4 DARS1 RHBDD1 COL4A4 RAB3GAP1 MAP3K19 HNMT LOC646736 CACNB4 PTH2R MIR4439 MIR4776-2
MIR4776-1 H3P6 SP110 RGS2 CCDC74A NYAP2 RGS13 DNER RGS1 IRS1 CDK5R2 RND3 UBXN4 MIR5703 STAM2 BARD1 MIR128-1 SCARNA5 SCARNA6 ATG16L1 MIR1471 PDE6D COPS7B NPPC PTMA
SLC19A4P MIR3132 CHPF CCNT2-AS1 ACMSD CCNT2 SP100 LINC01963 ZDHHC18 PIGV ASIC4 SFN PID1 ESPNP KIF5C EPC2 LYPD6B CCL20 LOC100130451 IKZF2 RAB6D FBXO36 LINC03124 CDRT15P3 WNT10A
WNT6 MIR4268 MIR3131 ABCB6 IHH LOC100129175 LINC00608 CFAP65 FEV CRYBA2 MIR375 ATG9A CFC1 MIR5001 PRPF40A MIR1278 LINC01120 NEU2 GLRX2 PTPRC ARID1A AGFG1 ATP6V1G3 SPHKAP SAG
DGKD KCNE4 ARMC9 RIF1 MIR4773-1 MIR4773-2 TNFAIP6 INPP5D HJURP MSL3B PSMD1 HTR2B NGEF C2orf72 NEB MIR3679 LOC151475 SPATA3 SPATA3-AS1 TMEM198 MARCHF4 CAB39 USP40 B3GNT7 MIR4777
LOC151484 GPR55 EIF4E2 SPP2 TMEM169 XRCC5 SLC9A1 DES SPEG GMPPA SCG2 WDFY1 GPN2 GPATCH3 MRPL44 SERPINE2 AP1S3 FAM124B SLC4A3 SNORC MFF RBM43 NMI UGT1A1 LOC100286922
ARL4C TRIP12 SLC19A3 FAM168B PLEKHB2 LINC00471 RPA2 NUCLEOLIN SNORD82 SNORA75 SNORD20 NMUR1 CXCR1 PRKAG3 CYP27A1 NHEJ1 SLC23A3 ZFAND2B RETREG2 CNPPD1 RESP18 GLB1L DNAJB2 TUBA4A ANKZF1
TUBA4B PTPRN STK16 MIR153-1 ARHGEF4 TIGD1 RO60 UCHL5 MIR181A1 MIR181B1 DNPEP CNOT9 RGS18 RGS21 VWC2L-IT1 MAP2 MREG PECR OBSL1 ITM2C SMARCAL1 NR0B2 MIR4269 PIKFYVE CUL3
ABCA12 TNP1 UNC80 INHA STK11IP MIR1976 AAMP GPBAR1 ARPC2 PNKD LOC440910 GPR148 POTEE AMER3 FAM76A PPP1R8 STX12 SCARNA1 RPS6KA1

Low copy number (958):
GBE1, LINC00927, FOXN1, RSKR, SPAG5, SPAG5-AS1, UNC119, PIGS, ALDOC, SLC13A2, PPY2P, PYY2, LYRM9, NOS2, LGALS9, TRAF4, TLCD1, SNORD4B, SNORD42A, NEK8, SET, SPMAP1, MIR4727, SNORA21, CWC25,
FBXO47, LRRC37A11P, PIP4K2B, PSMB3, BLTP2, SDF2, PROCA1, SNORD4A, SUPT6H, RAB34, RPL23A, SNORD42B, VTN, SEBOX, MIR4723, SLC46A1, VMA12, SARM1, POLDIP2, TNFAIP1, TMEM97, IFT20, KRT18P55, NLK, CDK12,
MIR4728, MIEN1, NEUROD2, STARD3, TCAP, PNMT, PPP1R1B, PGAP3, MED1, STAC2, CACNB1, RPL19, ARL5C, ZPBP2, GSDMB, MIR451A, MIR144, MIR4732, MIR451B, ERAL1, MIR4726, MIR4734, PCGF2, GPR179, MRPL45,
MLLT6, LASP1NB, RPL23, LOC100131347, CISD3, DAZL, OXNAD1, DPH3, MIR4522, WSB1, LRRC3C, ORMDL3, GSDMA, CSF3, PSMD3, GRB7, FBXL20, PLXDC1, IKZF3, PHF12, FLOT2, DHRS13, GJD3, IGFBP4, CDC6,
NR1D1, RARA, MIR563, TBC1D3P5, FAM222B, C7, EPOP, SOCS7, ABHD15, GIT1, TP53I13, CORO6, MIR423, MIR3184, NSRP1, SLC6A4, BLMH, GOSR1, MIR3714, PLCL2, FGD5-AS1, MRPS25, MIR4270, METTL6, SH3BP5-AS1,
CAPN7, COL6A4P1, ANKRD28, NTN1, WIPF2, RAPGEFL1, THRA, KRT10-AS1, KRT25, KRT26, KRT28, KRT10, KRT27, KRT222, MYO18A, SMARCE1, PIPOX, CRYBA1, TNS4, TOP2A, KRTAP4-1, KRTAP4-2, KRTAP4-3, KRTAP4-9, KRTAP4-6,
KRTAP4-4, KRTAP4-5, KRT20, KRT39, KRT23, KRTAP3-1, PEX12, SNORD7, SLFN14, KRT40, KRTAP3-2, KRTAP3-3, KRTAP1-5, KRTAP9-2, KRTAP9-4, KRTAP9-9, RAD51D, NLE1, FNDC8, SLC35G3, UNC45B, TMEM98, SLFN12L, ARGFXP2, RHOT1,
KRT38, LOC100505782, KRT31, KRT37, KRT34, KRTAP16-1, KRTAP17-1, MIR632, C17orf75, HNF1B, CCDC174, EIF1, GAST, HAP1, KRT35, KRT32, KRT19, KRT13, KRT15, KRT36, KRT42P, KRT17, KRT14, JUP, FKBP10,
KRT16, P3H4, KRT9, NT5C3B, DNAJC7, NKIRAS2, KLHL10, CNP, ODAD4, KLHL11, ZNF385C, ANKRD13B, PSMD11, CDK5R1, TMIGD1, TBC1D29P, CPD, SGO1-AS1, SGO1, NR2C2, COLQ, HACL1, EAF1, KRT12, MSL1,
DUSP14, CASC3, C17orf78, DDX52, LHX1, KRTAP4-7, RBSN, LSM3, SEZ6, CCR7, KRTAP9-1, KRTAP4-12, KRTAP4-8, KRTAP1-3, AP2B1, CCL2, ZNF830, LIG3, CCT6B, CCL11, RFFL, RAD51L3-RFFL, CCL8, GRIP2, TMEM132E-DT,
SLFN5, FGD5, SUZ12, KRT33A, LYZL6, HEATR9, CCL5, CCL16, CCL23, CCL15, GAS2L2, MMP28, PGBDF, RASL10B, CCL18, TAF15, ZNF207, CCL3, KRTAP9-8, SH3GL1P1, LRRC37B, KRT24, CRLF3, PP2D1, SATB1,
FAM194C, LASP1, LINC00974, KCNH4, HCRT, KAT2A, HSPB9, RAB5C, ACLY, DHX58, EFCAB5, XPC, SH3GL1P2, YWHAEP7, BTD, SH3BP5, MED24, LOC440434, SYNRG, HDAC11, MIR2909, CCL4, NUFIP2, DHRS11, MRM1,
ZNHIT3, KRTAP4-11, PIGW, GGNBP2, CCL7, AA06, CHCHD4, SPACA3, TMEM132E, SLFN11, RDM1, CCL14, CCL15-CCL14, MYO1D, MIR4791, RAB5A, SRCIN1, ANK3, RFTN1, KAT2B, METTL16, TIMP4, NUP210, AATF, MIR4523,
FGD5P1, LRRC37BP1, RHBDL3, UTP6, COPRS, SLFN12, EFHB, LOC339862, KCNH8, ARHGAP23, KSR1, CCL13, CCL1, MKRN2OS, TSEN2, MIR885, LINC00620, TAMM41, SLFN13, WNT7A, TPRXL, MKRN2, KRTAP9-3, GRPEL1, FLJ36777,
LOC100129931, TADA2B, CFAP184, MIR4454, LOC93622, BLOC1S4, S100P, MRFAP1L1, MRFAP1, KIAA0232, USP17L25, USP17L24, USP17L19, USP17L12, USP17L18, USP17L13, USP17L15, USP17L9P, USP17L17, USP17L10, USP17L11, USP17L6P, USP17L27, USP17L26, USP17L22,
USP17L20, USP17L5, USP17L21, USP17L28, USP17L30, USP17L29, TMEM43, SNORA7A, RPL32, TMEM40, MIR548I2, MIR378D1, BRK1, FANCD2OS, CIDECP1, EMC3, LOC401052, FANCD2, CAMK1, OGG1, BRPF1, ARPC4, TADA3, CPNE9, JAGN1,
PRRT3-AS1, CIDEC, PRRT3, CRELD1, IL17RE, VHL, JAKMIP1, LINC01192, KRTAP1-1, TEFM, DPRXP4, ADAP2, MIR4798, CAV3, GHRLOS, GHRL, LINC00852, CRIPAK, KRT33B, MAN2B2, NICOL1, ASPNAT, LOC100129917, WFS1, TACC3,
SLBP, TMEM129, FAM53A, TMED11P, RNF212, HMX1, LOC650293, TAOK1, TBC1D14, SSH2, DRD5, MIR3138, KLHL6, DGAT2L6, LHFPL4, SLC75A1, SH3BP2, RPUSD3, MTMR14, IL17RC, SLC6A6, HTRA3, TRMT44, LOC285484, LINC01097,
NKX3-2, LINC01096, MIR5091, MIR4733, ATAD5, RNF135, OXSM, LINC00692, NGLY1, C1QTNF7, SEC13, LINC00606, HRH1, SLC6A1-AS1, LOC100130872, SPON2, HAUS3, MXD4, MIR4800, MIR4274, ATP5ME, SLC49A3, MYL5, CPEB2, PCGF3,
MIR943, CRMP1, RAD18, TAS2R39, PIP, LRPAP1, HGFAC, SSUH2, HTT-AS, LOC100133461, CAND2, WDR1, NOP14, NOP14-AS1, TTLL3, ARPC4-TTLL3, SUSD5, ACOX3, LINC00960, FRG2C, MIR1324, BOD1L1, EPM2AIP1, TOP2B, MIR4442,
MIR128-2, LINC01085, GRK4, DCLK3, PDCD6IP, NR1D2, LINC00691, EOMES, CD38, ZBED11, CC2D2A, LINC00312, ADRA2C, UBP1, ZNF876P, ZNF141, LRRC3B, TATDN2, POLN, UVSSA, MAEA, CPEB2-DT, MIR572, HS3ST1, LETM1,
NELFA, SCARNA22, LINC00955, VENTXP7, TAPT1, FGFBP2, FGFBP1, TAPT1-AS1, RGS12, GPD1L, DOK7, THUMPD3-AS1, ABCA11P, SETD5, ADD1, TNIP2, TMPPE, FBXL2, MIR193A, MIR4725, MIR365B, CTBP1-DT, CMC1, THRB-AS1, MIR4792,
AZI2, BST1, FBXL5, OXTR, ZNF732, SLC6A1, PDE6B, TBC1D3H, OTOP1, ZBTB49, LYAR, TMEM128, FGFR3, ZNF721, GPR78, TRANK1, ZNF860, LINC01587, DYNC1LI1, CMTM6, THUMPD3, PIGG, MSX1, NHSL2, AFAP1-AS1,
FAM193A, EIF1B, CRTAP, APRG1, CAMP, MIR4443, CCR4, CDC25A, SPINK8, NME6, ZNF589, TREX1, PLXNB1, CCDC51, TMA7, ATRIP, NKIRAS1, RPL15, RNF4, KRTAP2-4, SLC22A13, OXSR1, NEK10, NSD2, SUZ12P1,
FGFRL1, SLC26A1, IDUA, RPSA, SNORA6, SNORA62, CSRNP1, MOBP, XIRP1, WDR48, CCR8, GORASP1, TADA2A, CPZ, MST1, APEH, CNOT10, STT3B, CMTM8, HSP90AB2P, MSANTD1, GAK, ACVR2B-AS1, CDHR4, GMPPB,
AMIGO3, RNF123, KRTAP2-3, MIR5193, INKA1, UBA7, CYTL1, MST1R, MON1A, CAMKV, RPL14, ZNF621, ZNF619, ZNF620, RBM15B, MANF, ZNF518B, ACY1, RRP9, PARP3, PCBP4, RPL29, ABHD14A, ABHD14B, GPR62,
ABHD14A-ACY1, IQCF5, IQCF1, IQCF2, GOLGA4, MIR4724, GLI3, MIR4793, UCN2, IP6K2, SHISA5, MYD88, ACVR2B, MIR26A1, STAC, VILL, PLCD1, UBE2E1, CFAP99, TRAIP, SLC25A38, LINC00696, POC1A, BSN-DT, BSN,
NSG1, STX18, WDR6, DALRD3, IMPDH2, MIR425, MIR191, NDUFAF3, P4HTM, TTC21A, OSBPL10-AS1, SLC4A7, FAM86EP, HTT, ENTPD3, RAB28, TRIM71, AFAP1, MIRLET7G, ALAS1, TWF2, PPM1M, TLR9, IP6K1, RBM5-AS1,
RBM5, IFRD2, HYAL3, NAA80, SLC25A20, GNAI2, PRKAR2A, SEMA3B, LSMEM2, KRTAP2-2, MLH1, PPARG, DCAF1, GRM2, IQCF3, IQCF6, IQCF4P, CREG2, MIR1226, WNT5A, LRRFIP2, MIR711, COL7A1, UQCRC1, FBXW12,
TMEM89, SLC26A6, CELSR3, PSAPL1, ACAA1, DLEC1, STIMATE-MUSTN1, STIMATE, MUSTN1, LMCD1, ATP2B2, SLC6A11, CX3CR1, QARS, CIMIP7, SEPTIN14P20, SH3TC1, RAD54L2, DUSP7, SELENOK, ACTR8, MIR3938, ARIH2OS, SLC38A3, SEMA3F,
GNAT1, CYB561D2, NPRL2, TMEM115, ZMYND10, TUSC2, HYAL2, ARIH2, SCN11A, RASSF1, SCN10A, LRTM1, EIF1B-AS1, SNORD69, SNORD19B, SNORD19, SPCS1, NEK4, DHX30, NICN1, SNTN, VGLL4, AMT, TCTA, IHO1,
GPX1, SYN2, PFKFB4, LINC00693, ZFYVE28, EXOG, ZCWPW2, RAF1, PSMD6, PSMD6-AS2, PRICKLE2-AS3, EVC, DAG1, PRICKLE2-AS2, LINC00994, PRICKLE2-AS1, USP19, CCDC71, LAMB2P1, LAMB2, KLHDC8B, QRICH1, ENTPD3-AS1, CPLX1, TASOR,
IL17RB, DENND6A, ARHGEF3-AS1, ARF4, ASB14, MIR4787, C3orf18, HEMK1, GLYCTK, MIR135A1, BHLHE40, SMARCC1, ESRG, HYAL1, MIR4272, PDHB, KCTD6, ACOX2, APPL1, RPP14, RBM6, FAM107A, ARPP21, ERC2-IT1, CACNA2D3-AS1,
SEMA3G, TNNC1, TEX264, ITIH1, GLT8D1, GNL3, MIR4271, C3orf62, NT5DC2, UQCC5, NISCH, STAB1, RAB11FIP4, NCKIPSD, LRRN1, ITIH4, RFT1, KRTAP2-1, MIR3136, CISH, PRKCD, THOC7, C3orf49, BCR, PRICKLE2,
DCP1A, PDE12, MIR4790, SLMAP, EDEM1, CNTN4-AS2, BHLHE40-AS1, WDR82, UBA3, PXK, CLNK, ARL6IP5, TRNT1, DNASE1L3, OMG, EVI2B, EVI2A, WASHC2C, AGAP4, USP4, THRB, TMEM175, DGKQ, MAPKAPK3, TMF1,
STX18-AS1, SLC22A14, GPR27, PROK2, SHQ1, CMTM7, HESX1, ITIH3, CHDH, KBTBD8, DNAH12, ARL8B, ABHD6, DNAH1, LMOD3, FAM3D, CEP15, CLASP2, FEZF2, CRBN, MIR4273, SYNPR-AS1, MYO19, LDB2, PROM1,
GXYLT2, LINC00870, SPATA12, CACNA2D2, XYLB, H2BW1, BAP1, CFAP20DC, PTPRG-AS1, EGOT, FBLN2, UBE2E2, EVC2, PBRM1, CTBP1, PHF7, GADL1, MAP4, LUZP2, TKT, IL5RA, MAGI1-AS1, RHOA, MYRIP, LINC00698,
DEFB131A, IL17RD, EBLN2, ALG1L2, MIR1284, EIF4E3, ADAMTS9-AS2, SRGAP3, RYBP, MIR5688, EOGT, FLNB, ATXN7, ERBB2, TBC1D3C, SLC25A26, GLB1, BCAR3, SCN5A, CCDC66, SETMAR, PPP4R2, ABLIM2, ITGA9, NF1,
SYNPR, RARB, TGFBR2, SUMF1, PCCB, DOCK3, CCL4L1, CCL4L2
